Organism: Homo sapiens
Source: Harmonizome dataset GO Biological Process Annotations 2023
Set type: biological process
Association: gene-biological process associations from curated gene annotations
Measurement: association by literature curation

Genes (17):
BRDT, BTBD18, CCNA1, DDX4, DNMT3L, FOXJ2, FOXJ3, HSF2BP, ING2, MEIOC, MOV10L1, MYBL1, RPL10L, SLC25A31, SYCP3, TDRD9, ZSCAN21

Set: male meiosis I
A cell cycle process comprising the steps by which a cell progresses through male meiosis I, the first meiotic division in the male germline. (Gene Ontology, GO_0007141)
Link: http://amigo.geneontology.org/amigo/term/GO_0007141
